Organism: Homo sapiens
Source: ChEA3, Enrichr query co-occurrence library
Content: the 300 genes that most often appear with the factor in gene lists submitted for enrichment analysis

Co-occurring genes (298):
NCOA3, EGR1, PXDN, HOOK2, PDPK1, POLR1B, PRNP, BHLHE40, PKN1, FEM1C, CDKN1A, LRIG1, TRAF3, CTDSP2, ITM2C, CHD6, HOOK1, PITRM1, DNPEP, JUN, POLR1G, DUSP12, ZMYND8, PIGU, TINAGL1,
SRCAP, COLEC11, MRTFA, DHX8, EPRS1, MELTF, DDIT4, PRKCSH, KLF6, VEGFA, POLR2D, TXNIP, ID2, PGF, NFIL3, FOS, NR4A2, CELSR1, EFNA2, GADD45B, AURKB, PTP4A3, HHAT, GDF15, HBP1,
FANCA, ZNF394, DDR2, SERPINB8, KLF10, KLF9, BMAL1, PLPPR3, BTG2, GADD45A, DLEC1, DDIT3, HEXIM1, BCL6, ATF3, FOSL2, POPDC1, HNRNPU, SMIM29, DDOST, PPP1R15A, NEURL1, RERE, B3GNT2, MYC,
MLF2, SGK1, ZFP36L1, KDM5B, PFKFB3, DMTF1, PDE4DIP, UBE2H, HECA, ARID5B, DUSP6, SOX4, CITED2, TGIF1, JUNB, RHOB, STAT3, BCL2L11, CHD7, GATD3, ETS2, CHD2, ANK3, GNPDA1, ZKSCAN1,
CREM, IRF2BP2, ENC1, NCOR2, THBS1, TSC22D3, PIK3R1, ARRDC3, NR1D2, JAG1, ZSCAN21, BTG1, IRF1, MSH6, IRS1, FGFR1, LDLR, OSER1, TRIB1, FLNB, HYAL1, ATXN1, PLK2, LMNA, MXD1,
DUSP10, PHF20, KLF4, CHEK2, FOXO3, JARID2, PTP4A1, NOTCH1, GTF2I, RNF4, UBC, ARF4, LCOR, FN1, SLC25A25, SLC20A1, HSPA8, SLC38A2, NOCT, NR1D1, ZFHX3, TFDP2, FADS1, HIF1A, NFYA,
VSIG2, NFIA, INSIG1, PLEC, SREBF2, RUNX1, BRIP1, MXI1, AHNAK, DST, EDEM3, NPPC, ZBTB43, TSC22D2, TIPARP, CCN1, ITPR1, IRS2, MRPS7, IFRD1, TRPS1, KDM6B, MAP4K4, NFE2L2, ZMAT3,
TNFAIP3, XBP1P1, MEF2D, RARA, ZNF3, WEE1, GAS7, DHX15, STAT1, FZD9, CDK19, MKNK2, MDM2, PPARD, RGS2, SMAD3, PHLDA1, TCF7L2, SMARCA2, KIF1B, GABARAPL1, CCND1, TENT5A, CDK13, PLPP3,
SESN2, ERRFI1, ZFYVE26, MCM7, SOCS2, GRB10, YPEL5, CCN2, PIM3, ID1, SYT11, MCL1, ZNF436, CUX1, KDM3A, PEG10, ING3, TXNRD1, NCOA1, ZFP36L2, SMAD7, GLUL, ELF2, MACF1, DNAJB6,
CADPS2, GC, ETV1, KHSRP, NEDD4L, SPRED2, HSPA5, ID3, NAPSA, MRPS12, HSP90AA1, TSC22D1, ABCB1, BCL2L1, PBX1, ACTB, PCDHB16, TMPO, PRP4K, IER3, TUFT1, SGK3, ASXL1, MRPL41, ARNT,
NFIB, PSD3, MTUS1, ACSL1, NCOR1, UBTF, ARL4A, MYLIP, KAT6B, SRSF3, LPIN1, ENAH, CFLAR, NOL6, CDKN1B, XK, ZMIZ1, YWHAZ, KLF7, CREB1, AHCTF1, CRY2, MBNL1, AEN, PMEPA1,
TOGARAM1, TRIO, MAFF, KLHL24, TBL1XR1, ARID3B, POU2F1, ATP2B4, CDK6, FOXP1, SLC38A1, WSB1, DUSP5, IER5, NR5A1, PRUNE1, PHTF2, SIN3A, SPAG9, PATZ1, PTK2, MCM4, ZEB1

Transcription factor: ZKSCAN5 (zinc finger with KRAB and SCAN domains 5)
